Organism: Homo sapiens
Source: Enrichr library Rare Diseases GeneRIF Gene Lists
Set type: genes associated with a disease
Resource: https://www.ncbi.nlm.nih.gov/gene/about-generif

Genes (56):
ABCD1, ABCD4, ACSBG1, ANKRD31, ARX, ATP6AP2, ATP7A, ATRX, BDNF, BHLHA9, CASK, CDKL5, CHM, CHRNA5, CMAS, CYFIP2, DAXX, FMR1, FOXG1, FXR1, GABRB3, GHRL, IDS, IDUA, KCMF1,
KDM5C, L1CAM, LMNA, MAOA, MBD1, MECP2, MED12, MEN1, MTOR, NHS, OCRL, PAFAH1B1, PHF6, PIK3CA, PLP2, PQBP1, PTEN, RPL10, SCARB1, SLC12A2, SLC12A5, SLC6A8, SLC9A6, STXBP1, TFAP2A,
TMEM47, TSC2, UBE2A, UBE3A, UBR4, YWHAE

Set: Mental retardation X-linked 14
